Organism: Schizosaccharomyces pombe
Source: PomBase single-locus phenotype annotations

Genes whose perturbation gives this phenotype (1):
- cgr1 (CGR1 family ribosome biogenesis protein): cgr1delta (deletion, microscopy) PMID:23697806

Phenotype: viable curved vacuolated vegetative cell
A cell morphology phenotype in which a vegetatively growing cell is viable and is curved along the long axis, and in which vacuoles are more visible (usually by microscopy) than normal. In a curved cell, the long axis follows a smooth bend rather than a straight line.
Identifier: FYPO:0002478
Synonyms: curved vacuolated viable cell; viable curved vacuolated cell during vegetative growth
Parent terms: is a abnormal subcellular component during vegetative growth; is a viable curved vegetative cell
